# thin retina outer plexiform layer

Organism: Rattus norvegicus
Source: Rat Genome Database, Mammalian Phenotype annotations

reduced thickness of the retinal layer that is the site of synapses between the rods and cones (axons) and the horizontal and bipolar cells (dendrites)

Genes whose perturbation gives this phenotype (1):
- Cacna1f (calcium voltage-gated channel subunit alpha1 F): PMID:22634626

Identifier: MP:0008519
Synonyms: decreased retina OPL thickness; decreased retina outer plexiform layer thickness; decreased retinal OPL thickness; decreased retinal outer plexiform layer thickness; reduced retina OPL thickness; reduced retinal OPL thickness
Parent terms: is a abnormal retina outer plexiform layer morphology
